Compound: cevimeline
Species: Homo sapiens
Database: DrugCentral

Targets (5):
- CHRM2 (cholinergic receptor muscarinic 2): pEC50 5.983; gpcr
- CHRM4 (cholinergic receptor muscarinic 4): pEC50 5.883; gpcr
- CHRM1 (cholinergic receptor muscarinic 1): agonist; mechanism of action; pEC50 7.638; gpcr
- CHRM3 (cholinergic receptor muscarinic 3): agonist; mechanism of action; pEC50 7.319; gpcr
- CHRM5 (cholinergic receptor muscarinic 5): pEC50 7.201; gpcr
